MEF2A
Homo sapiens, Enrichr library Transcription Factor PPIs

Set type: proteins that physically interact with the named protein or belong to its complex

Genes (37):
- MYOD1 (myogenic differentiation 1)
- NFIX (nuclear factor I X)
- PRKCQ (protein kinase C theta)
- ERBIN (erbb2 interacting protein)
- THRA (thyroid hormone receptor alpha)
- UBE2I (ubiquitin conjugating enzyme E2 I)
- MAPK14 (mitogen-activated protein kinase 14)
- HDAC7 (histone deacetylase 7)
- SUMO2 (small ubiquitin like modifier 2)
- ACTN4 (actinin alpha 4)
- GSK3B (glycogen synthase kinase 3 beta)
- CASP3 (caspase 3)
- MAPK10 (mitogen-activated protein kinase 10)
- HDAC4 (histone deacetylase 4)
- SMAD2 (SMAD family member 2)
- PHB2 (prohibitin 2)
- SMAD4 (SMAD family member 4)
- TEAD1 (TEA domain transcription factor 1)
- CSNK2A1 (casein kinase 2 alpha 1)
- CASP7 (caspase 7)
- DDB1 (damage specific DNA binding protein 1)
- CDK1 (cyclin dependent kinase 1)
- SUMO1 (small ubiquitin like modifier 1)
- HDAC1 (histone deacetylase 1)
- HDAC5 (histone deacetylase 5)
- MEF2D (myocyte enhancer factor 2D)
- VGLL4 (vestigial like family member 4)
- ASCL1 (achaete-scute family bHLH transcription factor 1)
- MAPK8 (mitogen-activated protein kinase 8)
- HDAC9 (histone deacetylase 9)
- NDUFB9 (NADH:ubiquinone oxidoreductase subunit B9)
- DLG4 (discs large MAGUK scaffold protein 4)
- MAPK7 (mitogen-activated protein kinase 7)
- CDK5 (cyclin dependent kinase 5)
- HNRNPA1 (heterogeneous nuclear ribonucleoprotein A1)
- EP300 (EP300 lysine acetyltransferase)
- MYOG (myogenin)
